microRNA set: estrogen response element binding (GO:0034056)
Species: Mus musculus
Database: miEAA, GO Annotations indirect mature

microRNAs (26):
mmu-let-7b-5p, mmu-miR-124-3p, mmu-miR-125b-1-3p, mmu-miR-129-5p, mmu-miR-135a-5p, mmu-miR-136-5p, mmu-miR-181a-5p, mmu-miR-1897-5p, mmu-miR-216a-5p, mmu-miR-223-3p, mmu-miR-26a-5p, mmu-miR-28b, mmu-miR-28c, mmu-miR-3057-5p, mmu-miR-30a-5p, mmu-miR-30b-5p, mmu-miR-30c-5p, mmu-miR-30d-5p, mmu-miR-30e-5p, mmu-miR-344f-5p, mmu-miR-362-5p, mmu-miR-384-5p, mmu-miR-425-5p, mmu-miR-503-5p, mmu-miR-5130,
mmu-miR-802-5p
